# ORC2

Organism: Homo sapiens
Source: miEAA, miRTarBase mature

microRNAs (11):
- hsa-miR-100-5p
- hsa-miR-122-5p
- hsa-miR-3190-5p
- hsa-miR-3926
- hsa-miR-4786-5p
- hsa-miR-505-3p
- hsa-miR-548s
- hsa-miR-6728-3p
- hsa-miR-6771-3p
- hsa-miR-6849-3p
- hsa-miR-877-5p
